# oxidoreductase activity, acting on a sulfur group of donors, NAD(P) as acceptor

Organism: Xenopus tropicalis
Source: Gene Ontology annotations
Aspect: molecular function
Evidence codes: IEA electronic annotation

Catalysis of an oxidation-reduction (redox) reaction in which a sulfur-containing group acts as a hydrogen or electron donor and reduces NAD or NADP.

Genes annotated directly: enables, IEA (5):
txnrd3 txnrd2 gsr txnrd1 dld

Further genes annotated to more specific terms (3):
- txndc17 (thioredoxin domain containing 17)
- selenot (selenoprotein T)
- nxn (nucleoredoxin)

Identifier: GO:0016668
Synonyms: oxidoreductase activity, acting on NADH or NADPH, disulfide as acceptor; oxidoreductase activity, acting on NADH or NADPH, disulphide as acceptor; oxidoreductase activity, acting on sulphur group of donors, NAD or NADP as acceptor
Parent terms: is a oxidoreductase activity, acting on a sulfur group of donors
Child terms with annotated genes: dihydrolipoyl dehydrogenase (NADH) activity (1); glutathione-disulfide reductase (NADPH) activity (4); protein-disulfide reductase [NAD(P)H] activity (6)
